Organism: Homo sapiens
Source: Gene Ontology annotations
Aspect: biological process
Evidence codes: IBA biological aspect of ancestor; IMP mutant phenotype

Genes annotated directly (1):
- FASTKD5: involved in, IMP PMID:25683715; IBA

Genes annotated directly: involved in, IBA (5):
- FASTK (Fas activated serine/threonine kinase)
- FASTKD1
- FASTKD2
- FASTKD3
- FASTKD4

Further genes annotated to more specific terms (25):
- ANGEL1 (angel homolog 1)
- ANGEL2 (angel homolog 2)
- CDK5RAP1
- ELAC2 (elaC ribonuclease Z 2)
- GTPBP3
- HSD17B10 (hydroxysteroid 17-beta dehydrogenase 10)
- LRPPRC (leucine rich pentatricopeptide repeat containing)
- METTL8 (methyltransferase 8, tRNA N3-cytidine)
- MTO1
- MTPAP
- OSGEPL1 (O-sialoglycoprotein endopeptidase like 1)
- PNPT1 (polyribonucleotide nucleotidyltransferase 1)
- PRORP (protein only RNase P catalytic subunit)
- PUS1 (pseudouridine synthase 1)
- RPUSD4 (RNA pseudouridine synthase D4)
- SLIRP (SRA stem-loop interacting RNA binding protein)
- SUPV3L1 (Suv3 like RNA helicase)
- TRIT1 (tRNA isopentenyltransferase 1)
- TRMT10C
- TRMT5 (tRNA methyltransferase 5)
- TRMT61B (tRNA methyltransferase 61B)
- TRMU
- TRNT1 (tRNA nucleotidyl transferase 1)
- TRUB2 (TruB pseudouridine synthase family member 2)
- YRDC (yrdC N6-threonylcarbamoyltransferase domain containing)

GO term: mitochondrial RNA processing
The conversion of a primary RNA molecule transcribed from a mitochondrial genome into one or more mature RNA molecules; occurs in the mitochondrion.
Identifier: GO:0000963
Parent terms: is a RNA processing; is a mitochondrial gene expression; part of mitochondrial RNA metabolic process
Child terms with annotated genes: mitochondrial RNA 5'-end processing (4); mitochondrial RNA 3'-end processing (9); mitochondrial mRNA processing (3); mitochondrial tRNA processing (18); mitochondrial mRNA polyadenylation (4); mitochondrial polycistronic RNA processing (1)
